# peripheral nervous system development

Organism: Canis lupus familiaris
Source: Gene Ontology annotations
Aspect: biological process
Evidence codes: IBA biological aspect of ancestor; IEA electronic annotation

The process whose specific outcome is the progression of the peripheral nervous system over time, from its formation to the mature structure. The peripheral nervous system is one of the two major divisions of the nervous system. Nerves in the PNS connect the central nervous system (CNS) with sensory organs, other organs, muscles, blood vessels and glands.

Genes annotated directly (3):
- GDNF (glial cell derived neurotrophic factor): involved in, IEA
- SOX10 (SRY-box transcription factor 10): involved in, IBA; IEA
- SOX8 (SRY-box transcription factor 8): involved in, IBA; IEA

Further genes annotated to more specific terms (17):
ADGRG6, DAG1, ERBB3, HRAS, ISL1, LGI4, MAP2K1, MAPK1, MYOC, NDRG1, PALS1, PI4KA, PLEC, POU4F1, PRX, RAF1, SOS1

Identifier: GO:0007422
Parent terms: is a system development; is a animal gross anatomical part developmental process; part of nervous system development
Child terms with annotated genes: Schwann cell differentiation (15); postganglionic parasympathetic fiber development (1); peripheral nervous system neuron differentiation (2)
